Organism: Homo sapiens
Source: Gene Ontology annotations
Aspect: biological process
Further genes annotated only to more specific terms: 3043
Evidence codes: IBA biological aspect of ancestor; IEA electronic annotation; ISS sequence or structural similarity

Genes annotated directly (2):
- MCHR1 (melanin concentrating hormone receptor 1): involved in, ISS; IEA
- GDPGP1 (GDP-D-glucose phosphorylase 1): involved in, ISS; IBA; IEA

Genes annotated directly: involved in, IEA (43):
HYOU1, STXBP3, MUTYH, BCL3, UBD, IL1A, UBXN6, F3, MLH1, APOA4, DNAJA3, NTSR1, NUDT15, RASA3, UHRF1, F7, UBA7, EIF2AK1, UBA1, MAP1LC3C, HSPH1, IFNB1, PMS2P1, PRKCD, IKBKE,
ALOX5, EPHA2, ATP7B, BCL2L1, CUL3, EPO, STXBP4, ARG1, PINK1, TIGAR, TMEFF2, HDAC6, REST, APOD, WIPI2, YARS1, CSF1R, P2RX4

GO term: response to stress
Any process that results in a change in state or activity of a cell or an organism (in terms of movement, secretion, enzyme production, gene expression, etc.) as a result of a disturbance in organismal or cellular homeostasis, usually, but not necessarily, exogenous (e.g. temperature, humidity, ionizing radiation).
Identifier: GO:0006950
Parent terms: is a response to stimulus
Child terms with annotated genes: response to hypoxia (260); response to ischemia (50); muscle hypertrophy in response to stress (6); defense response (1201); response to osmotic stress (66); response to oxidative stress (368); response to sterol depletion (11); response to heat (79); response to cold (29); response to water deprivation (4); response to wounding (348); response to herbicide (5); negative regulation of translational initiation in response to stress (5); positive regulation of translational initiation in response to stress (3); cellular response to stress (1552); multicellular organismal response to stress (50); response to anoxia (1); response to fluid shear stress (56); response to immobilization stress (22); response to topologically incorrect protein (122); response to starvation (211); response to nitrosative stress (7); response to hydrostatic pressure (6); response to hyperoxia (16); response to caloric restriction (5); stress response to metal ion (23); stress response to acid chemical (3)
